# protein localization to chromosome, centromeric region

Organism: Caenorhabditis elegans
Source: Gene Ontology annotations
Aspect: biological process
Evidence codes: IMP mutant phenotype

Any process in which a protein is transported to, or maintained at, the centromeric region of a chromosome.

Genes annotated directly (1):
- hcp-3 (Histone H3-like centromeric protein hcp-3): involved in, IMP (has input hcp-4) PMID:28122936

Further genes annotated to more specific terms (12):
- bub-1 (Mitotic checkpoint serine/threonine-protein kinase bub-1)
- bub-3 (Mitotic checkpoint protein bub-3)
- czw-1 (Centromere/kinetochore protein zw10 homolog)
- knl-1 (Outer kinetochore KNL1 complex subunit knl-1)
- knl-3 (Kinetochore NuLl)
- ndc-80 (Kinetochore protein ndc-80)
- npp-10 (Nuclear pore complex protein Nup98)
- npp-2 (Nuclear pore complex protein Nup85)
- npp-5 (Nuclear pore complex protein 5)
- rod-1 (Kinetochore-associated protein rod-1)
- spdl-1 (Spindly-like protein spdl-1)
- zwl-1 (Protein zwilch homolog)

Identifier: GO:0071459
Synonyms: protein localisation to chromosome, centromeric region; protein localization to centromere; protein localization to chromosome, centric region
Parent terms: is a protein localization to chromosome
Child terms with annotated genes: protein localization to kinetochore (12)
